# hyperlipidemia, familial combined, LPL related

Organism: Homo sapiens
Source: GenCC gene-disease validity submissions

Genes (1):
- LPL (lipoprotein lipase): strong (autosomal dominant, Genomics England PanelApp); strong (semidominant, PanelApp Australia) PMID:20301485; limited (unknown, Natera)

Identifier: MONDO:0007759
